# glutamate metabolic process

Organism: Dictyostelium discoideum
Source: Gene Ontology annotations
Aspect: biological process
Evidence codes: IEA electronic annotation; IMP mutant phenotype; ISS sequence or structural similarity

The chemical reactions and pathways involving glutamate, the anion of 2-aminopentanedioic acid.

Genes annotated directly (6):
- gadB (glutamate decarboxylase): involved in, IEA
- midA (DUF185 family protein): acts upstream of or within, IMP PMID:16507593
- aatB (aspartate aminotransferase): involved in, ISS
- gadA (glutamate decarboxylase): involved in, IEA
- tat (tyrosine aminotransferase): involved in, ISS
- aatA (aspartate aminotransferase): involved in, ISS

Further genes annotated to more specific terms (2):
glud1, glud2

Identifier: GO:0006536
Synonyms: glutamate metabolism; glutamic acid metabolic process; glutamic acid metabolism
Parent terms: is a amino acid metabolic process; is a dicarboxylic acid metabolic process
Child terms with annotated genes: L-glutamate catabolic process (4)
